# inositol catabolic process

Organism: Candida albicans SC5314
Source: Gene Ontology annotations
Aspect: biological process
Evidence codes: IBA biological aspect of ancestor; IEA electronic annotation

The chemical reactions and pathways resulting in the breakdown of inositol, 1,2,3,4,5,6-cyclohexanehexol, a growth factor for animals and microorganisms.

Genes annotated directly (1):
- CAALFM_C504120CA (uncharacterized protein): acts upstream of or within, IEA | involved in, IBA

Identifier: GO:0019310
Synonyms: inositol breakdown; inositol catabolism; inositol degradation; vitamin Bh catabolic process; vitamin Bh catabolism
Parent terms: is a inositol metabolic process; is a polyol catabolic process
